late onset Parkinson's disease
Drosophila melanogaster, Alliance of Genome Resources disease annotations

A Parkinson's disease characterized by onset of motor symptoms typically after 60 years of age.

Identifier: DOID:0060892
Synonyms: late onset Parkinson disease; late onset Parkinson disease, hereditary; PD
Parent terms: is a Parkinson's disease
Child terms with annotated genes: Parkinson's disease 1 (1); Parkinson's disease 8 (1); Parkinson's disease 17 (1); Parkinson's disease 14 (1); Parkinson's disease 22 (1)
Evidence codes: IEA electronic annotation

Associated genes (11):
- Atx2 (Ataxin-2): implicated via orthology, IEA based on ATXN2 (Hsa)
- eIF4G1 (eukaryotic translation initiation factor 4G1): implicated via orthology, IEA based on EIF4G1 (Hsa)
- Fdh (Formaldehyde dehydrogenase): implicated via orthology, IEA based on ADH1C (Hsa)
- Gba1a (Glucocerebrosidase 1a): implicated via orthology, IEA based on GBA1 (Hsa)
- Gba1b (Glucocerebrosidase 1b): implicated via orthology, IEA based on GBA1 (Hsa) | implicated, CEA (P{KK107189}unspecified) PMID:29503608; CEA (P{GD10253}unspecified) PMID:29503608
- Lrrk (Leucine-rich repeat kinase): implicated, CEA (Lrrk<ex1>) PMID:26597171
- Sap-r (Saposin-related): implicated via orthology, IEA based on PSAP (Hsa)
- tau (tau): implicated via orthology, IEA based on MAPT (Hsa)
- Tbp (TATA binding protein): implicated via orthology, IEA based on TBP (Hsa)
- Uch (Ubiquitin carboxy-terminal hydrolase): implicated, CEC (P{GD11265}unspecified) PMID:39897395
- UQCR-C1 (Ubiquinol-cytochrome c reductase core protein 1): implicated, CEA (P{KK108539}unspecified) PMID:34551295; CEA (TI{TI}UQCR-C1<KO>) PMID:34551295

Further genes annotated to more specific terms (4):
- CG7900 (uncharacterized protein)
- Vps35 (Vacuolar protein sorting 35)
- Chchd2 (Coiled-coil-helix-coiled-coil-helix domain containing 2)
- iPLA2-VIA (calcium-independent phospholipase A2 VIA)
